GO term: ADP transport
Species: Rattus norvegicus
Database: Gene Ontology annotations
Description: The directed movement of ADP, adenosine diphosphate, into, out of or within a cell, or between cells, by means of some agent such as a transporter or pore.
Identifier: GO:0015866
Parent terms: is a purine ribonucleotide transport; is a adenine nucleotide transport
Child terms with annotated genes: mitochondrial ADP transmembrane transport (5)
Aspect: biological process
Evidence codes: IBA biological aspect of ancestor; IEA electronic annotation; ISO sequence orthology; ISS sequence or structural similarity

Genes annotated directly (6):
- Slc17a9 (solute carrier family 17 member 9): acts upstream of or within, ISO
- Slc25a17 (solute carrier family 25 member 17): involved in, IEA
- Slc25a4 (solute carrier family 25 member 4): involved in, ISS; ISO
- Slc25a41 (solute carrier family 25, member 41): involved in, ISS; IBA; ISO
- Slc25a42 (solute carrier family 25, member 42): involved in, ISS; ISO
- Slc35b1 (solute carrier family 35, member B1): involved in, IEA

Genes annotated directly: involved in, IBA (4):
- Slc25a23 (solute carrier family 25 member 23)
- Slc25a24 (solute carrier family 25 member 24)
- Slc25a25 (solute carrier family 25 member 25)
- Slc25a54 (solute carrier family 25, member 54)

Further genes annotated to more specific terms (3):
- Slc25a31 (solute carrier family 25 member 31)
- Slc25a5 (solute carrier family 25 member 5)
- Slc25a5l1 (solute carrier family 25 member 5 like 1)
